# TG(22:4(7Z,10Z,13Z,16Z)/22:5(4Z,7Z,10Z,13Z,16Z)/22:5(7Z,10Z,13Z,16Z,19Z))

Organism: Homo sapiens
Source: Harmonizome dataset HMDB Metabolites of Enzymes
Set type: metabolite
Association: protein-metabolite associations by manual literature curation
Measurement: association by literature curation

Genes (34):
- APOA1 (apolipoprotein A1)
- APOA4 (apolipoprotein A4)
- APOA5 (apolipoprotein A5)
- APOB (apolipoprotein B)
- APOC3 (apolipoprotein C3)
- APOE (apolipoprotein E)
- CD36 (CD36 molecule (CD36 blood group))
- CEL (carboxyl ester lipase)
- CES1 (carboxylesterase 1)
- CETP (cholesteryl ester transfer protein)
- CPT1A (carnitine palmitoyltransferase 1A)
- CPT1B (carnitine palmitoyltransferase 1B)
- CPT2 (carnitine palmitoyltransferase 2)
- DGAT1 (diacylglycerol O-acyltransferase 1)
- DGAT2 (diacylglycerol O-acyltransferase 2)
- LIPA (lipase A, lysosomal acid type)
- LIPC (lipase C, hepatic type)
- LIPE (lipase E, hormone sensitive type)
- LIPF (lipase F, gastric type)
- LIPG (lipase G, endothelial type)
- LPL (lipoprotein lipase)
- MGLL (monoglyceride lipase)
- MOGAT1 (monoacylglycerol O-acyltransferase 1)
- MOGAT2 (monoacylglycerol O-acyltransferase 2)
- MOGAT3 (monoacylglycerol O-acyltransferase 3)
- MTTP (microsomal triglyceride transfer protein)
- P4HB (prolyl 4-hydroxylase subunit beta)
- PLB1 (phospholipase B1)
- PNLIP (pancreatic lipase)
- PNLIPRP1 (pancreatic lipase related protein 1)
- PNLIPRP2 (pancreatic lipase related protein 2 (gene/pseudogene))
- PNPLA3 (patatin like domain 3, 1-acylglycerol-3-phosphate O-acyltransferase)
- PNPLA4 (patatin like domain 4, phospholipase and triacylglycerol lipase)
- SLC27A1 (solute carrier family 27 member 1)

Link: http://www.hmdb.ca/metabolites/HMDB54844
